Organism: Homo sapiens
Source: Rat Genome Database disease ontology annotations
Evidence codes: IAGP association of genotype and phenotype

Genes annotated directly (1):
- COL2A1 (collagen type II alpha 1 chain): IAGP from ClinVar PMID:15671297; IAGP PMID:15671297; IAGP from ClinVar PMID:25741868

Disease: Rhegmatogenous Retinal Detachment, Autosomal Dominant
This is a hereditary autosomal dominant disorder characterized by retinal detachment due to retinal tearing at the time of posterior vitreous detachment and PATHOLOGICAL MYOPIA
Identifier: DOID:9007109
Synonyms: DRRD
Parent terms: is a retinal detachment; is a Hereditary Eye Diseases
